GO term: nucleoside phosphate metabolic process
Species: Saccharomyces cerevisiae S288C
Database: Gene Ontology annotations
Description: The chemical reactions and pathways involving any phosphorylated nucleoside.
Identifier: GO:0006753
Synonyms: nucleoside phosphate metabolism
Parent terms: is a organophosphate metabolic process; is a nucleobase-containing small molecule metabolic process
Child terms with annotated genes: acyl-CoA metabolic process (22); nucleotide metabolic process (179); nucleoside monophosphate metabolic process (52); nucleoside diphosphate metabolic process (32); purine nucleoside triphosphate metabolic process (55); pyrimidine nucleoside triphosphate metabolic process (10); nucleotide-sugar metabolic process (15); coenzyme A metabolic process (15); nucleoside bisphosphate metabolic process (2); nucleoside phosphate catabolic process (45); nucleoside phosphate biosynthetic process (142)
Aspect: biological process
Evidence codes: IBA biological aspect of ancestor

Genes annotated directly (1):
- YSA1 (ADP-ribose diphosphatase): involved in, IBA

Further genes annotated to more specific terms (234):
PRS2, HNT1, NMA1, DCD1, PAN5, NPY1, URA7, ATP20, URA1, ENO1, ERG13, VHS3, ATP19, GFA1, RNR1, PSA1, IMD1, ATP16, GPM3, ACC1, GPM1, HFA1, YBR242W, RKI1, CDC21,
ZWF1, TES1, FMS1, PCD1, ERR2, NMA2, SEC53, ERR1, YHL012W, MCO10, URA3, SMN1, AAH1, SIS2, DDP1, YMR315W, ODC1, ADE13, PGK1, HIS3, PHO8, URA6, APA1, BNA6, FAA4,
UGP1, CPA1, YAR075W, ATP7, FCY1, HMG1, URA4, XPT1, APT2, SOL4, PMI40, CYR1, URA5, FAD1, ADE1, CDC48, GND2, YMR084W, HMG2, SDT1, FAA3, FUR1, GUA1, ADE8, SOL3,
SIR2, VMA2, CAB3, URA2, TPI1, TIM11, URA10, FMN1, URH1, CAB1, IDP1, GUT2, PDA1, ERG8, HPT1, HIS7, PDE1, KRE5, OLI1, GDA1, TDH3, ODC2, NNR1, ACS2, RNR3,
CDC8, ATP3, EMI2, TAL1, GNA1, BNA2, ADE2, YNK1, HIS2, GND1, CDC19, RAD53, GLK1, BNA7, TDH1, PAN6, LAT1, HIS6, ENO2, NQM1, ADE57, HXK1, POS5, GUK1, TKL1,
CPD1, ATP5, ALD4, ERR3, PFK1, URA8, MVD1, SOL1, HIS4, ADO1, LSC1, PDB1, ATP15, URK1, ALD2, ATP14, IDP3, SOL2, ISN1, ATP4, YEF1, BNA5, HIS1, GPM2, DUT1,
IDP2, ADE6, ACS1, ALD6, ATP8, CAB2, IMD2, QNS1, RNR2, PDX1, CPA2, PGM1, PGM2, ATP1, SNZ2, YFT2, PRS5, BNA4, OSM1, UTR1, POF1, ADE17, YND1, PRS3, ATP18,
GRS2, VMA1, CAB5, NRK1, SRL4, RPE1, ATP17, DAS2, TDH2, IMD3, TKL2, MET3, HXK2, LSC2, ADE12, APT1, PGI1, QRI1, APA2, ATP6, HAM1, CIT1, PHM8, PRS4, RNR4,
ADE4, ADE16, FBA1, MET14, ERG12, CDD1, GRS1, ADK1, NCA3, PNC1, NPT1, PCM1, PYK2, YGK1, PRS1, SCS3, AMD1, YMR085W, BNA3, BNA1, PFK2, NGK1, FAA1, NNR2, PNP1,
ECM31, ADK2, AGC1, HIS5, CAB4, ATP2, FBP1, IMD4, LPD1
